SPANXB1 (Homo sapiens): relations recorded in curated interaction databases

SPANXB1 interacts with ARID4B (IntAct/BioGRID) [PMID 32296183]; BPGM (BioGRID) [PMID 33961781]; CSAG1 (IntAct) [PMID 32761762]; CSAG2 (IntAct) [PMID 32761762]; CSAG3 (IntAct) [PMID 32761762]; HMGCS1 (BioGRID) [PMID 33961781]; NTAQ1 (IntAct/BioGRID) [PMID 32296183]; PAPSS2 (BioGRID) [PMID 33961781]; SNX1 (BioGRID) [PMID 33961781]; SNX32 (IntAct/BioGRID) [PMID 32296183]; SNX5 (BioGRID) [PMID 33961781]; SPANXA1 (BioGRID) [PMID 33961781]; SPANXA2 (BioGRID) [PMID 33961781]; SPANXD (BioGRID) [PMID 33961781]; TP53BP1 (IntAct) [PMID 29656893]; TUBB8 (BioGRID) [PMID 33961781]; UBL5 (IntAct/BioGRID) [PMID 32296183]; ZNG1A (BioGRID) [PMID 33961781].